Organism: Caenorhabditis elegans
Source: WormBase phenotype annotations

Genes whose perturbation gives this phenotype (2):
- lev-10 (CUB domain-containing protein): (allele) WBPaper00031930
- eat-18 (uncharacterized protein): (allele) WBPaper00031930

Phenotype: neuronal ion channel clustering defective
Animals exhibit variations in the targeting, clustering and or maintenance of ion channels in distinct subcellular domains of the neuron compared to control animals.
Identifier: WBPhenotype:0001786
Parent terms: is a neuron physiology phenotype
